# PMC3281071-pone.0031229.s008.docx-0-Up-regulated In Both Datasets 49

Organism: Homo sapiens
Source: Enrichr library Rummagene signatures
Set type: gene sets mined from supplementary tables of open-access papers
Resource: https://rummagene.com/

Labelled up (550):
AASS, ABCD3, ABCG1, ABTB2, ACADSB, ACKR3, ACSL3, ADAM10, ADAM28, ADAMTSL4, AGGF1, AGL, AHI1, AKAP9, ALCAM, ALG13, ALMS1, AMIGO2, ANKRD12, ANKRD26, AP1AR, APAF1, APC, APPBP2, APPL1,
ARHGAP28, ARHGEF40, ARID4B, ASF1A, ASH1L, ASPM, ATAD2, ATAD5, ATG2B, ATM, ATP6V1C1, ATP7A, ATRX, BAZ2B, BBOF1, BBS10, BBS7, BIRC2, BLTP1, BMPR2, BNC2, BORA, BPTF, BRCA2, BRCC3,
BRIP1, BRWD1, BTBD8, C1GALT1, C2CD5, C8orf44-SGK3, CAMSAP2, CAPRIN2, CARF, CASP8AP2, CAVIN2, CBR4, CCDC121, CCDC15, CCDC186, CCDC88A, CCDC91, CCL20, CCNJ, CCNL1, CCP110, CCPG1, CD83, CDC27, CDC42BPA,
CDCP1, CEBPD, CENPC, CENPQ, CEP112, CEP162, CEP192, CEP290, CEP57, CEP63, CEP70, CEP83, CEP97, CERS6, CFAP44, CFH, CIRSR, CKAP2, CLCN3, CLK1, CLOCK, CPAP, CPED1, CROT, CSAD,
CSF1, CSNK1G3, CSPP1, CTAGE1, CTAGE15, CTAGE4, CTAGE6, CTAGE8, CTAGE9, CXADR, CXCL1, CXCL2, CXCL3, CYP1B1, DBF4, DBT, DCAF17, DCLRE1C, DCPH1, DDX17, DDX60, DENND10, DENND10P1, DENND1B, DEPDC1,
DGKD, DICER1, DLG1, DLGAP5, DMD, DNA2, DNAJB14, DNAJB4, DNAJC10, DNM3, DPYD, DSCC1, DST, DYNC2H1, E2F8, ECHDC1, ECT2, EDEM3, EEA1, EFHC1, EFNB1, EGR1, EHBP1, ELK4, ELOVL6,
EOGT, EPRS1, EPS8, ERCC5, ERCC6L, ETAA1, EXOC1, EXOC5, F3, FAM13A, FAM8A1, FASTKD1, FAT4, FBXO3, FBXW10, FBXW10B, FER, FGD6, FLRT2, FNIP1, FOXN2, FRY, FST, FXR1, GABRR2,
GBP1, GBP2, GBP3, GIN1, GIPC2, GLMN, GNPTAB, GPATCH2, GPD2, GPR176, GPSM2, GRAMD1C, GUCY1B1, GUF1, HAUS6, HBEGF, HCFC2, HELLS, HERC4, HIPK3, HLTF, HMGCS1, HMGN5, HMMR, IBTK,
ICAM1, IDE, IFI44, IFT74, IFT81, IL1B, IL1RAPL1, IL6, IL6ST, INPP4B, INTS13, IQGAP2, IREB2, IRF1, ISG20, ITGA1, ITPR2, ITSN2, JAG1, JAK2, JMJD1C, JUNB, KCTD12, KIAA0586, KIF11,
KIF15, KIF18A, KIF2A, KLHL24, KLHL4, KPNA3, KRIT1, KRR1, LARP7, LEPR, LGR4, LIF, LIMCH1, LIN7C, LITAF, LRP6, LRRC19, LUC7L3, MALT1, MAN1A2, MANEA, MAP2K6, MAP3K1, MAP3K2, MAP4K5,
MAP7D3, MBD5, MBNL2, MCM10, MDFIC, MDM4, METTL4, MIA2, MIA3, MINDY2, MIOS, MLH3, MLLT3, MME, MNS1, MPDZ, MPHOSPH8, MPHOSPH9, MRE11, MSH2, MT1X, MT2A, MTUS1, MYCBP2, MYNN,
MYO15B, MYO5C, MYO9A, N4BP2L2, NAA15, NAA16, NBN, NCAM2, NCAPG, NDC80, NEBL, NEK1, NEK2, NEMF, NFKB2, NFYB, NHLRC2, NKX3-1, NOCT, NUAK2, OBI1, ORC3, OSBPL9, OXR1, PALB2,
PALMD, PAN2, PAPOLA, PARPBP, PAXBP1, PBK, PBRM1, PCM1, PCMTD2, PCNX4, PDCD4, PDE4D, PDGFB, PER3, PEX1, PGAP1, PHACTR2, PHC3, PHF20L1, PHF3, PHIP, PHTF2, PILRB, PLAUR, PLCL1,
PLEKHA5, PLK4, PLSCR4, PMS1, PNISR, POLI, POLQ, POT1, PPFIBP2, PPIG, PPL, PPM1H, PPP1R9A, PPP4R2, PPP4R3B, PPWD1, PREPL, PRKACB, PRKCI, PRPF39, PRR16, PTER, PTPN11, PYROXD1, QSER1,
RAB11FIP1, RAB11FIP2, RAB8B, RABEP1, RAD51AP1, RAD54B, RALGPS2, RANBP6, RAPGEF6, RASA2, RASSF2, RB1CC1, RBL1, RBM26, RC3H2, RELB, RFX7, RGS20, RGS4, RMI1, RND1, RPAP3, RPGRIP1L, RPS6KA5, RRP15,
RSRC1, RUFY3, RUNX1T1, RYR3, SAXO6, SBNO1, SBSPON, SCAF11, SCAPER, SCRN3, SCYL2, SEC61A2, SEL1L, SELE, SEMA3C, SEMA3D, SEMA6A, SENP7, SERINC4, SETD2, SGK3, SH3YL1, SHLD2, SHTN1, SIKE1,
SIRAL2, SLC25A30, SLC35A1, SLC35A3, SLC38A2, SLC7A2, SLF2, SMC3, SMC4, SMCHD1, SNX13, SNX2, SOD2, SOS1, SOS2, SPAST, SPDL1, SPRY4, SRBD1, SREK1IP1, SRSF11, SSX2IP, ST3GAL5, STAT5A, STK17B,
SYNJ1, SYNJ2BP, SYNM, TAF1D, TAF9B, TASOR, TBC1D31, TBL1XR1, TFPI2, TGFBR3, THOC2, THUMPD2, TIA1, TLR3, TLR4, TLR6, TMEM106B, TMEM135, TMEM144, TMEM158, TMEM231, TMEM80, TNFAIP2, TNFAIP3, TNFRSF9,
TNFSF10, TNIP1, TNPO1, TOP2A, TOX, TRAF1, TRAPPC13, TRIM23, TRIM33, TRIM45, TRIM52, TRIM66, TRMT13, TTBK2, TTC3, TTC33, TUBD1, TUG1, TUT4, TUT7, TWF1, TWSG1, UBA6, UBXN2B, UBXN4,
UCHL5, UEVLD, UFL1, UNC5B, USP24, USP25, USP33, USP34, USP47, USP48, VAMP4, VCAM1, VCAN, VPS13A, VPS13B, WDHD1, WDR19, WRN, WSB1, XAF1, XPA, XRCC4, YOD1, YTHDC2, ZBTB1,
ZBTB20, ZBTB38, ZBTB6, ZDHHC11, ZDHHC11B, ZFP37, ZFX, ZFYVE16, ZKSCAN8, ZMAT3, ZMYM1, ZMYM2, ZMYM4, ZMYM5, ZMYM6, ZNF112, ZNF117, ZNF12, ZNF143, ZNF148, ZNF180, ZNF184, ZNF23, ZNF24, ZNF266,
ZNF267, ZNF286A, ZNF286B, ZNF451, ZNF490, ZNF493, ZNF507, ZNF561, ZNF562, ZNF595, ZNF600, ZNF606, ZNF652, ZNF654, ZNF692, ZNF708, ZNF716, ZNF718, ZNF726, ZNF728, ZNF732, ZNF880, ZNF90, ZSCAN12, ZSCAN26

Study: PMC3281071
